positive regulation of endocytic recycling
Gallus gallus, Gene Ontology annotations

Any process that activates or increases the frequency, rate or extent of endocytic recycling.

Identifier: GO:2001137
Parent terms: is a positive regulation of intracellular transport; is a regulation of endocytic recycling
Regulates: positively regulates endocytic recycling
Aspect: biological process
Evidence codes: IEA electronic annotation

Genes annotated directly (3):
- ACTN2 (actinin alpha 2): involved in, IEA
- LOC107049991 (EH domain-containing protein 2-like): involved in, IEA
- SORL1 (sortilin related receptor 1): involved in, IEA
